periciliary membrane compartment
Sus scrofa, Gene Ontology annotations

A plasma membrane region adjacent to the base of eukaryotic cilia and flagella that is enriched in endocytosis-associated proteins and vesicles and that appears to regulate ciliary membrane homeostasis.

Identifier: GO:1990075
Synonyms: PCMC
Parent terms: is a plasma membrane region
Aspect: cellular component
Evidence codes: IBA biological aspect of ancestor; IEA electronic annotation

Genes annotated directly (2):
- RP2 (RP2 activator of ARL3 GTPase): is active in, IBA | located in, IEA
- WHRN (whirlin): located in, IEA
